# NONHSAG035493

Organism: Homo sapiens
Source: miEAA, NPInter precursor

microRNAs (2):
hsa-mir-191 hsa-mir-98
